microRNA set: Pdgfra
Species: Rattus norvegicus
Database: miEAA, miRTarBase mature

microRNAs (1):
rno-miR-34a-3p
